Organism: Mus musculus
Source: Gene Ontology annotations
Aspect: biological process
Evidence codes: IDA direct assay

Genes annotated directly (1):
- Il4 (interleukin 4): involved in, IDA PMID:24347527

GO term: negative regulation of white fat cell proliferation
Any process that stops or decreases the rate or extent of white fat cell proliferation.
Identifier: GO:0070351
Synonyms: down regulation of white fat cell proliferation; down-regulation of white fat cell proliferation; downregulation of white fat cell proliferation; negative regulation of white adipocyte proliferation; negative regulation of white adipose cell proliferation
Parent terms: is a negative regulation of fat cell proliferation; is a regulation of white fat cell proliferation
Regulates: negatively regulates white fat cell proliferation
